Disease: Postpartum Thyroiditis
Species: Homo sapiens
Database: DisGeNET, all sources
UMLS: C0271815
Class: Disease or Syndrome

Score below 0.1, mostly text-mined (13):
- TPO (thyroid peroxidase)
- CTLA4 (cytotoxic T-lymphocyte associated protein 4)
- LINC01193 (long independently transcribed non-coding RNA 1193)
- CFB (complement factor B)
- HLA-DOA (major histocompatibility complex, class II, DO alpha)
- PPP5C (protein phosphatase 5 catalytic subunit)
- PPT1 (palmitoyl-protein thioesterase 1)
- PRL (prolactin)
- TAC1 (tachykinin precursor 1)
- SERPINA7 (serpin family A member 7)
- THRB (thyroid hormone receptor beta)
- TSHR (thyroid stimulating hormone receptor)
- HT (Hashimoto thyroiditis)
